# Win-55212-2

Organism: Homo sapiens
Source: DSigDB
Evidence: PubChem bioassay activity

Targets (4):
- ATXN2 (ataxin 2): Potency 15.8489 uM
- CBX1 (chromobox 1): Potency 0.006 uM
- EHMT2 (euchromatic histone lysine methyltransferase 2): Potency 11.2202 uM
- MTOR (mechanistic target of rapamycin kinase): Potency 18.4927 uM
